Organism: Homo sapiens
Source: Harmonizome dataset NURSA Protein-Protein Interactions
Set type: interacting protein
Association: protein-protein associations by co-occurrence of proteins in complexes recovered using IP-MS
Measurement: protein complex by immuno-precipitation followed by mass spectrometry

Genes (2):
- INTS6 (integrator complex subunit 6)
- INTS7 (integrator complex subunit 7)

Gene set: INTS3
integrator complex subunit 3. INTS3 is a subunit of the Integrator complex, which associates with the C-terminal domain of RNA polymerase II large subunit (POLR2A; MIM 180660) and mediates 3-prime end processing of small nuclear RNAs U1 (RNU1; MIM 180680) and U2 (RNU2; MIM 180690) (Baillat et al., 2005 [PubMed 16239144]). INTS3 is also a subunit of single-stranded DNA (ssDNA)-binding complexes involved in the maintenance of genome stability (Huang et al., 2009) [PubMed 19683501].[supplied by OMIM, Feb 2010] (NCBI Entrez Gene Database, 65123)
Link: http://www.ncbi.nlm.nih.gov/gene/65123
